Organism: Homo sapiens
Source: GeneSigDB
Tissue: Leukemia
Study organism: Human
Platform: Agilent_Human1_cDNA
Source paper: PMID 15668952, Table21

Genes (14):
C3AR1, CD200, CD34, EGFL7, F2R, FLT3, GAS7, ITGB7, KIT, MYEF2, PTPRM, SIRPA, TNFSF13, UBE2V1

Signature: Leukemia_Oyan05_14genes
Table 2. Altered Gene Expression in CD34-Associated CF3: Overview of Genes With at Least Threefold Altered Expression* *Fold change (D) up (+) or down (-) of genes is indicated by arrows. EGF  epidermal growth factor; VCAM  vascular cell adhesion
molecule.
